microRNA set: apical junction complex (GO:0043296)
Species: Homo sapiens
Database: miEAA, GO Annotations indirect mature

microRNAs (569):
hsa-miR-361-5p, hsa-miR-1307-3p, hsa-miR-1913, hsa-miR-4661-5p, hsa-miR-518f-5p, hsa-miR-432-3p, hsa-miR-146a-5p, hsa-miR-323a-5p, hsa-miR-541-3p, hsa-miR-138-5p, hsa-miR-548ab, hsa-miR-548i, hsa-miR-5690, hsa-miR-31-5p, hsa-miR-199a-5p, hsa-miR-1303, hsa-let-7a-5p, hsa-miR-3912-3p, hsa-miR-450b-5p, hsa-miR-7109-3p, hsa-miR-193b-3p, hsa-miR-4779, hsa-miR-30e-5p, hsa-miR-615-3p, hsa-miR-490-3p,
hsa-miR-6727-3p, hsa-miR-744-5p, hsa-miR-5193, hsa-miR-135b-5p, hsa-miR-4642, hsa-miR-3972, hsa-miR-4529-5p, hsa-miR-520e-3p, hsa-miR-34c-5p, hsa-miR-324-3p, hsa-miR-3152-3p, hsa-miR-3934-5p, hsa-miR-5010-5p, hsa-miR-106a-5p, hsa-miR-544b, hsa-miR-548az-3p, hsa-miR-6760-5p, hsa-miR-526a-5p, hsa-miR-607, hsa-miR-5692a, hsa-miR-1537-5p, hsa-miR-7158-5p, hsa-miR-3119, hsa-miR-6816-3p, hsa-miR-1233-5p,
hsa-miR-4722-3p, hsa-miR-130b-3p, hsa-miR-605-5p, hsa-miR-133b, hsa-miR-103a-3p, hsa-miR-212-3p, hsa-let-7c-5p, hsa-miR-211-5p, hsa-miR-1227-5p, hsa-miR-548a-5p, hsa-miR-455-3p, hsa-miR-483-3p, hsa-miR-29a-3p, hsa-miR-524-3p, hsa-miR-1261, hsa-miR-577, hsa-miR-3192-5p, hsa-miR-940, hsa-miR-525-3p, hsa-miR-1202, hsa-miR-4328, hsa-miR-4735-3p, hsa-miR-450a-2-3p, hsa-miR-548as-5p, hsa-miR-379-3p,
hsa-miR-204-3p, hsa-miR-486-5p, hsa-miR-218-5p, hsa-miR-4731-3p, hsa-miR-93-3p, hsa-miR-6514-5p, hsa-miR-5702, hsa-miR-6792-5p, hsa-miR-4456, hsa-miR-20b-5p, hsa-miR-6768-5p, hsa-miR-411-3p, hsa-miR-548n, hsa-miR-129-5p, hsa-miR-6514-3p, hsa-miR-6819-3p, hsa-miR-375-3p, hsa-miR-6729-3p, hsa-miR-3650, hsa-miR-3183, hsa-miR-302c-3p, hsa-miR-3929, hsa-miR-642a-3p, hsa-miR-412-3p, hsa-miR-6778-5p,
hsa-miR-7-1-3p, hsa-miR-877-3p, hsa-miR-92a-2-5p, hsa-miR-1304-3p, hsa-miR-107, hsa-miR-5572, hsa-miR-122-3p, hsa-miR-329-3p, hsa-miR-6751-5p, hsa-miR-493-5p, hsa-miR-520c-5p, hsa-miR-362-3p, hsa-miR-548d-5p, hsa-miR-4717-5p, hsa-miR-4688, hsa-miR-4768-3p, hsa-miR-3658, hsa-miR-6720-5p, hsa-miR-16-5p, hsa-miR-519b-5p, hsa-miR-4797-3p, hsa-miR-3123, hsa-miR-4776-3p, hsa-miR-2467-5p, hsa-miR-548ae-5p,
hsa-miR-548f-3p, hsa-miR-302a-3p, hsa-miR-589-3p, hsa-miR-181c-5p, hsa-miR-149-5p, hsa-miR-621, hsa-miR-6891-3p, hsa-miR-3646, hsa-miR-939-3p, hsa-miR-2861, hsa-miR-329-5p, hsa-miR-10b-5p, hsa-miR-507, hsa-miR-182-3p, hsa-miR-100-3p, hsa-miR-520h, hsa-miR-5196-3p, hsa-miR-4294, hsa-miR-26a-1-3p, hsa-miR-4659b-3p, hsa-miR-520g-3p, hsa-miR-374a-5p, hsa-miR-548j-5p, hsa-miR-6858-3p, hsa-miR-4520-3p,
hsa-miR-320a-3p, hsa-miR-192-5p, hsa-miR-3194-3p, hsa-miR-935, hsa-miR-766-3p, hsa-miR-548j-3p, hsa-miR-20a-5p, hsa-miR-3611, hsa-miR-3973, hsa-miR-6746-5p, hsa-miR-3134, hsa-miR-6758-3p, hsa-miR-504-3p, hsa-miR-5010-3p, hsa-miR-6845-3p, hsa-miR-4267, hsa-miR-124-3p, hsa-miR-4672, hsa-miR-3189-5p, hsa-miR-6134, hsa-miR-449c-5p, hsa-miR-18a-5p, hsa-miR-4520-2-3p, hsa-miR-1295a, hsa-miR-548t-3p,
hsa-miR-200c-3p, hsa-miR-6893-5p, hsa-miR-548a-3p, hsa-miR-1284, hsa-miR-7113-3p, hsa-miR-3649, hsa-miR-34b-5p, hsa-miR-4789-3p, hsa-miR-2278, hsa-miR-7110-3p, hsa-miR-19b-3p, hsa-miR-8082, hsa-miR-200b-5p, hsa-miR-548y, hsa-let-7c-3p, hsa-miR-626, hsa-miR-337-3p, hsa-miR-135a-5p, hsa-miR-148a-3p, hsa-miR-6743-5p, hsa-miR-30b-5p, hsa-miR-181b-5p, hsa-miR-3529-3p, hsa-miR-4441, hsa-miR-758-3p,
hsa-miR-100-5p, hsa-miR-4799-5p, hsa-miR-4721, hsa-miR-517-5p, hsa-miR-548h-3p, hsa-miR-16-1-3p, hsa-miR-214-5p, hsa-miR-519c-3p, hsa-miR-1827, hsa-miR-1252-3p, hsa-miR-520d-3p, hsa-miR-7856-5p, hsa-miR-105-5p, hsa-miR-6800-3p, hsa-miR-3176, hsa-miR-216a-5p, hsa-miR-1306-5p, hsa-miR-4464, hsa-miR-194-5p, hsa-miR-152-5p, hsa-miR-33a-5p, hsa-miR-4699-5p, hsa-miR-548b-3p, hsa-miR-7850-5p, hsa-miR-3188,
hsa-miR-7-2-3p, hsa-miR-373-3p, hsa-miR-4723-5p, hsa-miR-106b-5p, hsa-miR-181d-5p, hsa-miR-764, hsa-miR-331-3p, hsa-miR-4758-3p, hsa-miR-6852-5p, hsa-miR-660-3p, hsa-miR-4534, hsa-miR-6870-5p, hsa-miR-320c, hsa-miR-4530, hsa-miR-192-3p, hsa-miR-619-5p, hsa-miR-4726-5p, hsa-miR-4741, hsa-miR-331-5p, hsa-miR-2392, hsa-miR-6746-3p, hsa-miR-548c-3p, hsa-miR-6512-3p, hsa-miR-548ap-3p, hsa-miR-559,
hsa-miR-3925-5p, hsa-miR-1238-3p, hsa-miR-652-3p, hsa-miR-4801, hsa-miR-506-3p, hsa-miR-4314, hsa-miR-504-5p, hsa-miR-6511a-5p, hsa-miR-8063, hsa-miR-592, hsa-miR-6768-3p, hsa-miR-493-3p, hsa-miR-145-5p, hsa-miR-573, hsa-miR-769-3p, hsa-miR-548b-5p, hsa-miR-548ay-5p, hsa-miR-6749-3p, hsa-miR-30d-5p, hsa-miR-196a-5p, hsa-miR-6510-3p, hsa-miR-125a-3p, hsa-miR-5700, hsa-miR-7160-5p, hsa-let-7b-5p,
hsa-miR-548aq-5p, hsa-miR-99b-3p, hsa-miR-548ac, hsa-miR-575, hsa-miR-484, hsa-miR-6506-5p, hsa-miR-383-3p, hsa-miR-519a-5p, hsa-miR-6817-3p, hsa-miR-3194-5p, hsa-miR-224-5p, hsa-miR-548o-5p, hsa-miR-23a-3p, hsa-miR-5001-3p, hsa-miR-526b-3p, hsa-miR-7854-3p, hsa-miR-15b-5p, hsa-miR-4519, hsa-miR-4662a-5p, hsa-miR-6845-5p, hsa-miR-6738-3p, hsa-miR-6769b-3p, hsa-miR-9-5p, hsa-miR-6508-3p, hsa-miR-4279,
hsa-miR-6867-3p, hsa-miR-34a-5p, hsa-miR-548aq-3p, hsa-miR-6783-3p, hsa-miR-33b-5p, hsa-miR-372-3p, hsa-miR-186-3p, hsa-miR-181a-5p, hsa-miR-4477a, hsa-miR-4755-3p, hsa-miR-548ah-3p, hsa-miR-7113-5p, hsa-miR-485-5p, hsa-miR-7977, hsa-miR-6762-5p, hsa-miR-3941, hsa-miR-661, hsa-miR-519c-5p, hsa-miR-374b-5p, hsa-miR-548z, hsa-miR-522-5p, hsa-miR-6507-5p, hsa-miR-21-5p, hsa-miR-548bb-5p, hsa-miR-8485,
hsa-miR-6832-3p, hsa-miR-3116, hsa-miR-338-3p, hsa-miR-18b-5p, hsa-miR-4722-5p, hsa-miR-3201, hsa-miR-4640-5p, hsa-miR-597-5p, hsa-miR-548ap-5p, hsa-miR-30c-5p, hsa-miR-3975, hsa-miR-6849-3p, hsa-miR-4791, hsa-miR-202-5p, hsa-miR-3180-5p, hsa-miR-2113, hsa-miR-4789-5p, hsa-miR-1323, hsa-miR-6509-5p, hsa-miR-2682-5p, hsa-miR-4723-3p, hsa-miR-17-5p, hsa-miR-1910-3p, hsa-miR-4646-5p, hsa-miR-342-3p,
hsa-miR-4517, hsa-miR-483-5p, hsa-miR-5004-3p, hsa-miR-548e-3p, hsa-miR-23a-5p, hsa-miR-26a-2-3p, hsa-miR-4676-5p, hsa-miR-888-5p, hsa-miR-2467-3p, hsa-miR-4675, hsa-miR-5683, hsa-miR-4503, hsa-miR-4287, hsa-miR-133a-5p, hsa-miR-937-5p, hsa-miR-31-3p, hsa-miR-4284, hsa-miR-5583-3p, hsa-miR-1200, hsa-miR-4525, hsa-miR-101-3p, hsa-miR-6791-3p, hsa-miR-6873-3p, hsa-miR-548h-5p, hsa-miR-4324,
hsa-miR-3936, hsa-miR-185-5p, hsa-miR-200c-5p, hsa-miR-371a-5p, hsa-miR-7111-5p, hsa-miR-302b-3p, hsa-miR-4691-5p, hsa-miR-519a-3p, hsa-miR-203a-3p, hsa-miR-6742-3p, hsa-miR-335-5p, hsa-miR-6796-3p, hsa-miR-4753-3p, hsa-miR-5681a, hsa-miR-548aa, hsa-miR-518e-5p, hsa-miR-3688-5p, hsa-miR-6836-3p, hsa-miR-425-5p, hsa-miR-6877-3p, hsa-miR-629-5p, hsa-miR-26b-5p, hsa-miR-423-5p, hsa-miR-802, hsa-miR-4753-5p,
hsa-miR-6832-5p, hsa-miR-520g-5p, hsa-miR-6872-3p, hsa-miR-3163, hsa-miR-1245b-3p, hsa-miR-4282, hsa-miR-4685-5p, hsa-miR-222-3p, hsa-miR-5582-3p, hsa-miR-539-5p, hsa-miR-7-5p, hsa-miR-642b-3p, hsa-miR-4446-3p, hsa-miR-548am-3p, hsa-miR-891a-3p, hsa-miR-326, hsa-miR-6507-3p, hsa-miR-24-3p, hsa-miR-548x-3p, hsa-miR-30a-5p, hsa-miR-4731-5p, hsa-miR-4659a-3p, hsa-miR-1972, hsa-miR-548c-5p, hsa-miR-191-3p,
hsa-miR-324-5p, hsa-miR-6867-5p, hsa-miR-382-3p, hsa-miR-665, hsa-miR-6772-5p, hsa-miR-519b-3p, hsa-miR-646, hsa-miR-5006-5p, hsa-miR-548ad-5p, hsa-miR-6778-3p, hsa-miR-6877-5p, hsa-miR-6847-3p, hsa-miR-3680-3p, hsa-miR-4748, hsa-miR-578, hsa-miR-3144-5p, hsa-miR-128-1-5p, hsa-miR-1976, hsa-miR-5195-3p, hsa-miR-4438, hsa-miR-518d-5p, hsa-miR-6499-3p, hsa-miR-127-5p, hsa-miR-492, hsa-miR-216b-3p,
hsa-miR-548am-5p, hsa-miR-6504-3p, hsa-miR-6884-5p, hsa-miR-4264, hsa-miR-597-3p, hsa-miR-8068, hsa-miR-520a-3p, hsa-miR-197-3p, hsa-miR-6870-3p, hsa-miR-4309, hsa-miR-548w, hsa-miR-4477b, hsa-miR-6875-3p, hsa-miR-2054, hsa-miR-4537, hsa-miR-6808-5p, hsa-miR-6733-3p, hsa-miR-488-5p, hsa-miR-6817-5p, hsa-miR-302e, hsa-miR-6876-3p, hsa-miR-6074, hsa-miR-19a-3p, hsa-miR-3925-3p, hsa-miR-1-3p,
hsa-miR-5589-5p, hsa-miR-6803-5p, hsa-miR-93-5p, hsa-miR-4685-3p, hsa-miR-548ae-3p, hsa-miR-6769b-5p, hsa-miR-6747-3p, hsa-miR-877-5p, hsa-miR-377-3p, hsa-miR-5089-5p, hsa-miR-512-3p, hsa-miR-4639-5p, hsa-miR-6072, hsa-miR-6837-5p, hsa-miR-519d-3p, hsa-miR-1180-3p, hsa-miR-6839-3p, hsa-miR-296-3p, hsa-miR-6792-3p, hsa-miR-1275, hsa-miR-4469, hsa-miR-523-5p, hsa-miR-544a, hsa-miR-603, hsa-miR-3187-3p,
hsa-miR-4687-3p, hsa-miR-4698, hsa-miR-644a, hsa-miR-3678-3p, hsa-miR-4260, hsa-miR-4769-3p, hsa-miR-3616-5p, hsa-miR-4270, hsa-miR-7109-5p, hsa-miR-548au-5p, hsa-miR-6754-5p, hsa-miR-155-5p, hsa-miR-548ar-5p, hsa-miR-421, hsa-miR-4478, hsa-let-7i-3p, hsa-miR-6829-3p, hsa-miR-6769a-5p, hsa-miR-4649-3p, hsa-miR-1289, hsa-miR-7151-3p, hsa-miR-548l, hsa-miR-4725-5p, hsa-miR-146b-5p, hsa-miR-1193,
hsa-miR-3198, hsa-miR-5699-5p, hsa-miR-557, hsa-miR-128-2-5p, hsa-miR-1343-3p, hsa-miR-10a-5p, hsa-miR-122-5p, hsa-miR-221-3p, hsa-miR-4289, hsa-miR-4795-5p, hsa-miR-200b-3p, hsa-miR-548d-3p, hsa-miR-654-5p, hsa-miR-340-5p, hsa-miR-1226-3p, hsa-miR-548ar-3p, hsa-miR-520c-3p, hsa-miR-6811-3p, hsa-miR-302d-3p, hsa-miR-92a-3p, hsa-miR-5698, hsa-miR-153-5p, hsa-miR-548bb-3p, hsa-miR-8070, hsa-miR-3613-3p,
hsa-miR-4665-5p, hsa-miR-520b-3p, hsa-miR-212-5p, hsa-miR-6771-5p, hsa-miR-150-5p, hsa-miR-6847-5p, hsa-miR-548ak, hsa-miR-204-5p, hsa-miR-378a-3p, hsa-miR-670-3p, hsa-miR-4316, hsa-miR-23b-5p, hsa-miR-25-3p, hsa-miR-6881-5p, hsa-miR-561-3p, hsa-miR-1227-3p, hsa-miR-548aj-3p, hsa-miR-9-3p, hsa-miR-99b-5p
